Cell type: VIP GABA, allen brain
Species: Homo sapiens
Database: Human Reference Atlas ASCT+B tables
Located in: brain
Organ: allen brain
References: https://doi.org/10.64898/2025.12.15.694521

Gene markers (2):
AC013265.1 VIP
